Organism: Homo sapiens
Source: Enrichr library Jensen DISEASES
Set type: genes associated with a disease
Resource: http://diseases.jensenlab.org/

Genes (13):
AARS2, DIAPH2, ERCC6, FIGLA, FMR1, FOXL2, HFM1, MCM8, NOBOX, NR5A1, POF1B, STAG3, SYCE1

Gene list: Premature ovarian failure
